Organism: Rattus norvegicus
Source: Alliance of Genome Resources disease annotations
Evidence codes: IEA electronic annotation

Associated genes (1):
- Hk1 (hexokinase 1): implicated via orthology, IEA based on HK1 (Hsa)

Disease: congenital nonspherocytic hemolytic anemia 5
A congenital nonspherocytic hemolytic anemia that has material basis in homozygous or compound heterozygous mutation in the HK1 gene, which encodes a form of hexokinase, on chromosome 10q22.
Identifier: DOID:0051006
Synonyms: CNSHA5; HEMOLYTIC ANEMIA DUE TO HEXOKINASE DEFICIENCY; Hexokinase Deficiency Hemolytic Anemia; Nonspherocytic Hemolytic Anemia, due to Hexokinase Deficiency
Parent terms: is a autosomal recessive disease; is a congenital nonspherocytic hemolytic anemia; is a inherited metabolic disorder
